# Focal impaired awareness autonomic seizure

Organism: Homo sapiens
Source: Human Phenotype Ontology gene annotations

A focal autonomic seizure characterized by impaired awareness at some point within the seizure.

Genes with this phenotype in their diseases (5):
- SCN2A (sodium voltage-gated channel alpha subunit 2): Self-limited infantile epilepsy (ORPHA:306, frequent)
- KCNQ3 (potassium voltage-gated channel subfamily Q member 3): Self-limited infantile epilepsy (ORPHA:306, frequent)
- KCNQ2 (potassium voltage-gated channel subfamily Q member 2): Self-limited infantile epilepsy (ORPHA:306, frequent)
- PRRT2 (proline rich transmembrane protein 2): Self-limited infantile epilepsy (ORPHA:306, frequent)
- SCN8A (sodium voltage-gated channel alpha subunit 8): Self-limited infantile epilepsy (ORPHA:306, frequent)

Identifier: HP:0032755
Synonyms: Focal autonomic seizure with altered responsiveness; Localised autonomic seizure with altered responsiveness; Localized autonomic seizure with altered responsiveness; Partial autonomic seizure with altered responsiveness
Parent terms: is a Focal autonomic seizure; is a Focal impaired awareness non-motor seizure
